Organism: Mus musculus
Source: Gene Ontology annotations
Aspect: biological process
Evidence codes: IEA electronic annotation; IMP mutant phenotype; ISO sequence orthology; ISS sequence or structural similarity

Genes annotated directly (9):
- Akirin2 (akirin 2): involved in, IMP PMID:30801883
- Camk1 (calcium/calmodulin-dependent protein kinase I): involved in, ISS; IEA; ISO
- Ccnt2 (cyclin T2): involved in, ISS; ISO
- Cdk9 (cyclin dependent kinase 9): involved in, IEA; ISO
- Igf2 (insulin-like growth factor 2): involved in, IMP PMID:16901893
- Megf10 (multiple EGF-like-domains 10): involved in, ISS; IEA; ISO
- Myocd (myocardin): involved in, IEA
- Or10j5 (olfactory receptor family 10 subfamily J member 5): involved in, IMP PMID:19922870
- Supt6 (SPT6, histone chaperone and transcription elongation factor): involved in, IMP PMID:23503590

Further genes annotated to more specific terms (159):
Actn3 Adrb1 Akap1 Akap6 Ankrd17 Ankrd2 Arrb2 Atp11a Bcl2 Bdnf Bhlha15 Bhlhe41 Bmp10 Bmp2 Bmp4 Cav3 Ccn3 Ccn4 Ccnd2 Csf1r Csrp3 Ctdp1 Cth Cyp26b1 Daxx
Ddx39b Dkk1 Dll1 Dmpk Dnmt1 Edn1 Efemp2 Efnb2 Ehmt1 Eif5a Eng Ep300 Epc1 Ereg Ezh2 Fbxo22 Fdps Fgf9 Fgfr2 Foxo4 Foxp1 Frs2 Fzd7 G6pd2 G6pdx
Gper1 Gsk3a Gsk3b Hamp Hamp2 Hdac3 Hdac4 Hdac5 Hdac9 Hey1 Hey2 Hopx Id2 Igf1 Kat2a Kit Lama1 Lama2 Lamb1 Lamb2 Lamc1 Lmod3 Maml1 Mamstr Mapk14
Mdm2 Mecp2 Med28 Mef2c Mesp1 Mmp14 Msx1 Mtor Myf5 Myf6 Mylk3 Myod1 Myog Nek5 Neu2 Nfatc1 Nfatc2 Nfatc3 Nid1 Nkx2-5 Nln Notch1 Notch2 Notch4 Nr3c1
Nrg1 Olfm2 Pak1 Parp2 Pdcd4 Pdgfb Pi16 Pias1 Piezo1 Pin1 Pin1rt1 Plpp7 Ppara Prdm16 Prdm6 Prkd1 Prox1 Ptbp1 Rbm10 Rbm24 Rbm38 Rbm4 Rbpms2 Rcan1 Rgs2
Rgs4 Rpl3l Setd3 Shh Shox2 Sik1 Sirt1 Slc25a4 Smad4 Smarcd3 Smyd1 Sod2 Sox6 Tarbp2 Tbx1 Tcf23 Tgfb1 Thra Tmem119 Tmsb4x Tnpo2 Tomm70a Trim32 Trim72 Trip10
Trpv1 Tshz3 Wnt3a Xbp1 Ybx1 Yy1 Zbed6 Zeb1 Zfp418

GO term: regulation of muscle cell differentiation
Any process that modulates the frequency, rate or extent of muscle cell differentiation.
Identifier: GO:0051147
Parent terms: is a regulation of cell differentiation
Regulates: regulates muscle cell differentiation
Child terms with annotated genes: negative regulation of muscle cell differentiation (71); positive regulation of muscle cell differentiation (87); regulation of smooth muscle cell differentiation (38); regulation of striated muscle cell differentiation (110)
